Gene list: Limb Grasping MP:0001513
Species: Mus musculus
Database: Enrichr library MGI Mammalian Phenotype Level 4 2024
Set type: genes associated with a phenotype
Resource: http://www.informatics.jax.org/

Genes (298):
Abcc5, Abcd3, Abhd14b, Acbd5, Acer3, Adarb2, Adipor2, Afg3l2, Agbl1, Agrn, Aire, Akap12, Ankfy1, Ankib1, Anks1, Anp32e, Ap4e1, Araf, Arhgap32, Arl6ip1, Asah1, Aspa, Atg4b, Atn1, Atp13a2,
Atp1a3, Atp2b1, Atp2b2, Atp8a2, Atxn1, AU040320, B4gat1, Bach2, Bend6, Bicd2, C1ORF127, Cacna1a, Cacna1s, Cacna2d2, Cad, Camk4, Cars2, Catsperz, Cav1, Ccdc28a, Ccnd1, Cdkl5, Cers6, Cfap276, Chchd10,
Cib2, Clcn1, Cln3, Cln8, Col12a1, Cplx2, Crebrf, Csmd3, Ctnna2, Ctsf, Cyp2u1, Dag1, Dbf4, Dbnl, Ddc, Dmrta2, Dmtf1, Dnajc11, Dnajc5, Dock3, Dpysl5, Dst, Dync1h1, Dysf, Eef1b2,
Elavl4, Elovl6, Elp2, Eno3, Epb41l3, Epha4, Ercc2, Trf, Fbn2, FBXL21P, Fbxo41, Fgf14, Fgf2, Fkbp6, Fkrp, Fndc4, Foxb1, Foxred2, Frrs1l, Gabra2, Gabrb3, Gabrg2, Gbx1, Gch1, Gdap1,
Gdf5, Glb1, Glra1, Glrb, Gnptab, Golga1, Gramd1c, Grid2, Grin1, Grm1, Grm7, Gtf2ird1, Hecw1, Helt, Herc1, Hexb, Hipk2, Hipk4, Hmbs, Hottip, Hoxb8, Hprt1, Hsd17b4, Hspa4, Hspd1,
Htra2, Htt, Idh3b, Ift74, Ighmbp2, Igsf11, Il15, Ino80, Inpp4a, Itsn1, Kcna2, Kcnj3, Kmt2d, Lama2, Lama4, Lamb1, Lamc1, Large1, Lepr, Leprotl1, Lpgat1, Lpin1, Lrrc7, Ltn1, Mafg,
Matr3, Mcoln1, Mdga2, Mecp2, Meox2, Minar2, MIR124-1, MIR124-1HG, Mmaa, MORC2, Mpz, Psap, Mtmr2, Myo1a, Ndrg1, Ndrg4, Ndufs4, Nefl, Nfix, Ngfr, Nipbl, Npas3, Npr2, Nptn, Nrcam,
Nrdc, Nrros, Nt5dc2, Ntf3, Ntrk3, Opa1, Orc2, Osbpl1a, Pabpn1, Pafah1b1, Pak5, Pax5, Pcdhb15, Pcsk2, Pex2, Pfdn1, Phkb, Pi4k2a, Pi4ka, Pitrm1, Plod2, Plppr5, Poc1a, Polr1c, Pomgnt1,
Ppargc1a, Ppm1a, Ppm1l, Ppt1, Ppt2, Prex2, Mbp, Prmt8, Prss2, Prx, Psip1, Ptpn20, Pmp22, Pycr2, Rab15, Rab18, Rab27a, Rai1, Ralgapa1, Riiad1, Rnd3, Rnf10, Rora, Rorb, Rpe65,
Rxylt1, Sacs, Satb1, Sbf2, Scarb2, Scn4a, Scn8a, Sema3f, Setx, Sh3tc2, Shank2, Six1, Ski, Slc12a6, Slc25a12, Slc25a39, Slc25a46, Slc33a1, Slc41a3, Slc6a5, Slitrk1, Slurp1, Snap91, Sox14, Spag17,
Spart, Spg21, Sptbn4, Srbd1, Stam, Stambp, Stk32c, Strbp, Sumf1, Syce1, Syt8, Tardbp, Tas2r138, Tbc1d7, Tbp, Tex29, Thra, THUMPD3-AS1, Tmem108, Tmem256, Tmem63b, Tnnc1, Toe1, Tor1a, TP53COR1,
Tpo, Trib2, Trpm1, Trpm7, Tspyl4, Ttc4, Ube2b, Ube3a, Ubn1, Uchl1, Upf3b, Ush1c, Usp14, Utp4, Vegfa, Vgf, Vti1a, Wdr45, Wdr47, Wdr6, Wnt7a, Wwox, Zfp106
